SRP54 (Homo sapiens): relations recorded in MSigDB transcription factor motif sets

SRP54 has its expression controlled by CREB1; ELK1; GABPA; GABPB2; HSF1; HSF2; REPIN1; SP1; SRF; TCF12.